Organism: Homo sapiens
Source: Enrichr library miRTarBase 2017
Set type: experimentally supported targets of a microRNA
Resource: http://mirtarbase.mbc.nctu.edu.tw/

Genes (17):
ARSK, CABLES1, CEP97, CTPS1, DAZAP2, FAM227A, IFNAR2, INSL6, KDM6B, MIDN, N4BP1, NANOS1, SPINDOC, TECPR2, YWHAZ, ZNF460, ZNF607

Gene list: hsa-miR-4737
